Organism: Mus musculus
Source: miEAA, GO Annotations indirect mature

microRNAs (22):
mmu-miR-541-5p, mmu-miR-363-5p, mmu-miR-3089-5p, mmu-miR-188-5p, mmu-miR-876-5p, mmu-miR-467f, mmu-miR-877-5p, mmu-miR-329-3p, mmu-miR-298-5p, mmu-miR-1195, mmu-miR-494-3p, mmu-miR-709, mmu-miR-1199-5p, mmu-miR-362-3p, mmu-miR-124-3p, mmu-miR-5129-5p, mmu-miR-5135, mmu-miR-324-3p, mmu-miR-495-3p, mmu-miR-669n, mmu-miR-466f-3p, mmu-miR-1192

microRNA set: VCP-NPL4-UFD1 AAA ATPase complex (GO:0034098)
